Dengue virus 4 Philippines/H241/1956: curated Gene Ontology annotations
Source: UniProt-GOA
Evidence codes: ISS sequence or structural similarity

extracellular region (cellular component, GO:0005576)
- Q58HT7 (Genome polyprotein): located in, ISS

host cell cytoplasm (cellular component, GO:0030430)
- Q58HT7: located in, ISS

host cell endoplasmic reticulum membrane (cellular component, GO:0044167)
- Q58HT7: located in, ISS

host cell mitochondrion (cellular component, GO:0033650)
- Q58HT7: located in, ISS

host cell nucleus (cellular component, GO:0042025)
- Q58HT7: located in, ISS

virion membrane (cellular component, GO:0055036)
- Q58HT7: located in, ISS

symbiont-mediated activation of host autophagy (biological process, GO:0039520)
- Q58HT7: involved in, ISS
